Organism: Mus musculus
Source: CellMarker 2.0
Tissue: Brain
Condition: normal

Marker genes (31):
- Btg1 (BTG anti-proliferation factor 1): single-cell sequencing (PMID 29727663)
- Btg2 (BTG anti-proliferation factor 2): experiment (PMID 32758425)
- Ccnd2 (cyclin D2): experiment (PMID 32758425); single-cell sequencing (PMID 26000486)
- Cd24a (CD24a antigen): experiment (PMID 32744501, 32758425)
- Celf4 (CUGBP, Elav-like family member 4): single-cell sequencing (PMID 29727663)
- Crmp1 (collapsin response mediator protein 1): single-cell sequencing (PMID 26000486)
- Dbn1 (drebrin 1): single-cell sequencing (PMID 26000486)
- Dchs1 (dachsous cadherin related 1): single-cell sequencing (PMID 26000486)
- Dcx (doublecortin): experiment (PMID 32744501, 32758425); single-cell sequencing (PMID 29727663)
- Dlx1 (distal-less homeobox 1): experiment (PMID 32744501); single-cell sequencing (PMID 26000486)
- Dlx2 (distal-less homeobox 2): experiment (PMID 32744501); single-cell sequencing (PMID 26000486)
- Dlx5 (distal-less homeobox 5): single-cell sequencing (PMID 26000486)
- Dlx6 (distal-less homeobox 6): single-cell sequencing (PMID 26000486)
- Dlx6os1 (distal-less homeobox 6, opposite strand 1): reported as Evf1; single-cell sequencing (PMID 26000486)
- Foxc1 (forkhead box C1): single-cell sequencing (PMID 26000486)
- Fxyd6 (FXYD domain-containing ion transport regulator 6): single-cell sequencing (PMID 26000486)
- Igfbp4 (insulin-like growth factor binding protein 4): experiment (PMID 32758425)
- Klf5a: single-cell sequencing (PMID 26000486)
- Meis2 (Meis homeobox 2): single-cell sequencing (PMID 29727663)
- Olfm1 (olfactomedin 1): single-cell sequencing (PMID 26000486)
- Pfn2 (profilin 2): single-cell sequencing (PMID 26000486)
- Pou3f3 (POU domain, class 3, transcription factor 3): single-cell sequencing (PMID 26000486)
- PSA-NCAM: experiment (PMID 26235341)
- Ptma (prothymosin alpha): experiment (PMID 32758425)
- Sox4 (SRY (sex determining region Y)-box 4): experiment (PMID 32758425)
- Sox5 (SRY (sex determining region Y)-box 5): single-cell sequencing (PMID 26000486)
- Sp9 (trans-acting transcription factor 9): experiment (PMID 32758425, 34087164)
- Stmn1 (stathmin 1): experiment (PMID 32758425)
- Stmn2 (stathmin-like 2): single-cell sequencing (PMID 29727663)
- Trn1: single-cell sequencing (PMID 26000486)
- Tubb3 (tubulin, beta 3 class III): experiment (PMID 32744501, 32758425)

Cell type: Neuroblast, Brain
Cell Ontology: CL:0000031
Papers: Patterns and dynamics of subventricular zone neuroblast migration in the ischemic striatum of the adult mouse. Journal of cerebral blood flow and metabolism : official journal of the 2009 (PMID 19436318) | Single-cell transcriptome analyses reveal signals to activate dormant neural stem cells. Cell 2015 (PMID 26000486) | Single-Cell Transcriptomics Reveals a Population of Dormant Neural Stem Cells that Become Activated upon Brain Injury. Cell stem cell 2015 (PMID 26235341) | Single-Cell Transcriptomics and Fate Mapping of Ependymal Cells Reveals an Absence of Neural Stem Cell Function. Cell 2018 (PMID 29727663) | Activation of a neural stem cell transcriptional program in parenchymal astrocytes. eLife 2020 (PMID 32744501) | A Widespread Neurogenic Potential of Neocortical Astrocytes Is Induced by Injury. Cell stem cell 2020 (PMID 32758425) | Endogenous neural stem cells modulate microglia and protect against demyelination. Stem cell reports 2021 (PMID 34087164) | Age-related neurodegeneration and cognitive impairments of NRMT1 knockout mice are preceded by misregulation of RB and abnormal neural stem cell development. Cell death & disease 2021 (PMID 34711807)
